MP:0002942 decreased circulating alanine transaminase level
Mus musculus, Enrichr library MGI Mammalian Phenotype 2017

Set type: genes associated with a phenotype

Genes (69):
- Agpat3 (1-acylglycerol-3-phosphate O-acyltransferase 3)
- Agtr2 (angiotensin II receptor, type 2)
- Prg3 (proteoglycan 3)
- Amfr (autocrine motility factor receptor)
- Asl (argininosuccinate lyase)
- Atp5if1 (ATP synthase inhibitory factor subunit 1)
- B4gat1 (beta-1,4-glucuronyltransferase 1)
- Bicd1 (BICD cargo adaptor 1)
- Ccdc92 (coiled-coil domain containing 92)
- Cd84 (CD84 antigen)
- Cdc26 (cell division cycle 26)
- Cog2 (component of oligomeric golgi complex 2)
- Dbn1 (drebrin 1)
- Dnajc28 (DnaJ heat shock protein family (Hsp40) member C28)
- Dusp1 (dual specificity phosphatase 1)
- Eif4e3 (eukaryotic translation initiation factor 4E member 3)
- Esco1 (establishment of sister chromatid cohesion N-acetyltransferase 1)
- Fasl (Fas ligand)
- Fbxo7 (F-box protein 7)
- Fkbp9 (FK506 binding protein 9)
- Foxn1 (forkhead box N1)
- Fto (FTO alpha-ketoglutarate dependent dioxygenase)
- G0s2 (G0/G1 switch gene 2)
- Gdf2 (growth differentiation factor 2)
- Gjb3 (gap junction protein, beta 3)
- Gpank1 (G patch domain and ankyrin repeats 1)
- Grin2b (glutamate receptor, ionotropic, NMDA2B (epsilon 2))
- Ide (insulin degrading enzyme)
- Kazn (kazrin, periplakin interacting protein)
- Kif21b (kinesin family member 21B)
- Kmt5b (lysine methyltransferase 5B)
- Ldha (lactate dehydrogenase A)
- Lhx6 (LIM homeobox protein 6)
- Lrig1 (leucine-rich repeats and immunoglobulin-like domains 1)
- Ltbp1 (latent transforming growth factor beta binding protein 1)
- Mcm10 (minichromosome maintenance 10 replication initiation factor)
- Mfsd2a (MFSD2 lysolipid transporter A, lysophospholipid)
- Myd88 (myeloid differentiation primary response gene 88)
- Nf1 (neurofibromin 1)
- Nos2 (nitric oxide synthase 2, inducible)
- Notch3 (notch 3)
- Nr2c2 (nuclear receptor subfamily 2, group C, member 2)
- Pde10a (phosphodiesterase 10A)
- Pex3 (peroxisomal biogenesis factor 3)
- Pik3cg (phosphatidylinositol-4,5-bisphosphate 3-kinase catalytic subunit gamma)
- Ptgdr (prostaglandin D receptor)
- Ptpn11 (protein tyrosine phosphatase, non-receptor type 11)
- Rasal3 (RAS protein activator like 3)
- Rtn4r (reticulon 4 receptor)
- Setd1a (SET domain containing 1A)
- Sgms1 (sphingomyelin synthase 1)
- Sik3 (SIK family kinase 3)
- Slc25a21 (solute carrier family 25 (mitochondrial oxodicarboxylate carrier), member 21)
- Slc35b4 (solute carrier family 35, member B4)
- Snx5 (sorting nexin 5)
- Sptbn1 (spectrin beta, non-erythrocytic 1)
- St18 (suppression of tumorigenicity 18)
- Tbc1d10a (TBC1 domain family, member 10a)
- Tfap4 (transcription factor AP4)
- Tlr2 (toll-like receptor 2)
- Tlr4 (toll-like receptor 4)
- Tmprss15 (transmembrane protease, serine 15)
- Tnfrsf1a (tumor necrosis factor receptor superfamily, member 1a)
- Trim27 (tripartite motif-containing 27)
- Trmt10a (tRNA methyltransferase 10A)
- Ufl1 (UFM1 specific ligase 1)
- Usp12 (ubiquitin specific peptidase 12)
- Wfdc1 (WAP four-disulfide core domain 1)
- Zkscan14 (zinc finger with KRAB and SCAN domains 14)
